# 3'-flap-structured DNA binding

Organism: Rattus norvegicus
Source: Gene Ontology annotations
Aspect: molecular function
Evidence codes: ISO sequence orthology

Binding to a 3'-flap structure in DNA. A DNA flap structure is one in which a single-stranded 3'-end of DNA or RNA protrudes from a double-stranded DNA molecule.

Genes annotated directly (1):
- Wrn (WRN RecQ like helicase): enables, ISO

Identifier: GO:0070337
Parent terms: is a flap-structured DNA binding
